L3MBTL3 (L3MBTL histone methyl-lysine binding protein 3)
Homo sapiens, ChEA3 tissue library, all tissues

Content: genes co-expressed with the factor in samples of this tissue

Co-expressed genes (300):
EBAG9P1, FAM149B1, RP11-462D18.2, PROCA1, MMP28, TM6SF2, SOBP, AC126544.4, FAM131C, RETREG1, WEE1, PIK3C3, RP11-304F15.5, SLC66A1LP, RABL3, FAF1, CTD-2195M15.1, CDC73, RP11-578F21.1, ZSCAN30, RBL1, RPL21P44, H2BC16P, SEPTIN3, TAMM41,
TRIM45, RP11-382A20.1, ABCB8, RPL7AP71, PLAGL1, RP11-950K24.2, RNF5, TRIM9, ENHO, RP11-5P22.1, HSD17B8, RNF150, SARNP, CDC14B, MTIF3, PLPP3, ANKRD13C-DT, EIF4E, ZNF630, GTF2IP1, EP400, SLC35E2B, BBS10, DOK5, NPFFR2,
COA5, NFYB, TBL1XR1, TERF1, ZNF577, RP11-380G5.3, CAMSAP1, IGDCC4, USP47, CRIPTO3, LDB2, MRPS31P5, EIF1B, CYP51A1P2, RP11-977G19.10, USP9YP4, NDUFAF4, DAB1, MBIP, TMEM78, NUFIP1, L1TD1, RP11-1264N5.1, JKAMP, ACADM,
CIAPIN1P, TRPC1, CRIPTO, AC006335.11, SRGAP2, ACAP2, NACAP8, SLC22A23, BAG4, ENAH, POLR3G, PSMA3, NANOG, TUT4, DPYSL2, GCKR, TMTC3, TMEM167A, H2AZ1, CWC27, HMGB1, UBE4B, PIK3C2A, MTRES1, RNF144A,
MAPK1IP1L, SRSF3, CCR9, LSM12, GJD4, SSB, RAP2C, IDH1, C18orf54, BZW1, BTF3L4P2, GSTM3, NPM1, FABP5P7, PLSCR2, TRIM23, RP11-758I14.3, PARPBP, EIF2S3, LSMEM2, USP7, NR6A1, SLITRK2, SKIL, STARD9,
CACYBP, BCAT1, RPL7P20, SUGT1, HELLS, HYCC1, SLC39A10, SLC44A5, ZBTB33, CLHC1, RP11-646I6.3, RDH11, NHSL1, HAUS8, LDHB, PUS7, OSTC, RP11-160C18.2, FKBP3, NAA16, GTPBP10, PGRMC1, TPST1, DTWD1, MORF4L1,
RP11-104G3.7, SP8, ANKRD20A5P, RP11-544A12.5, CREB1, DCP2, NAE1, MRPL45, ARRDC3, PHIP, NETO2, NEMF, AASS, TOX3, LRRC7, PHACTR2, CXADR, RGS7, TMEM92, RALA, CHD1L, ZNF286A, FABP5, TCF7L2, SLCO1C1,
NKX1-2, NAA15, GLCCI1, LINC02210, TCF4, XRCC5, AC243945.1, MAD2L1, CTD-2311M21.2, POU3F2, ARAP2, ERCC6L, ETFBKMT, ANKRD18CP, EGFEM1P, TMEM170A, BARD1, ZMYM2, MRS2, DNAJC5G, AC022182.2, ELP5, TCEAL8, THUMPD1, RNF38,
EXD1, ZNF281, TTLL4, ANP32E, DHX33, DCUN1D4, RIPPLY1, RP11-240B13.2, PRPF40A, GTF2E1, ZCCHC10, KATNBL1, TTC23, USP44, NUP50, ZNF547, G3BP1, APELA, PAQR3, EFNB2, SINHCAF, AMN1, SERINC5, AP004289.2, APOBEC2,
RBBP4, UTP14C, DCAF13, EEF1E1, SFRP1, SCOCP1, TFAM, MRPL39, CCNG1, RP11-820K3.3, MRPL42, PTBP2, PPWD1, TAF1A, MRM2, USP31, PAFAH1B2, SUPT20H, DCUN1D1, AC092881.1, GPATCH2L, ATRX, ZNF486, VSIG10, PNN,
GULP1, RP11-1035H13.3, PCBD2, CSTF2, ESD, TRIM59, ZNF121, PRDX3, ZIC2, NAALADL2, RP11-212F11.1, ADNP, CATIP, DCLRE1C, PPP1CB, SATB2, LYPLAL1, SUMO1, ABCB7, TXNL1, FAM117B, IMMP2L, PEX3, QSER1, UBE2N,
SMARCAD1, ZFP28, TLK1, RP11-350G24.2, ARID2, MCMBP, CNOT4, RPS27L, HMGB3, ELP2, RRP15, RPL13P4, RHNO1, NPM1P6, STK26, MIER1, C5orf22, CWC22, PELI2, MYCT1, LSM6P2, NOX1, SALL3, SANBR, NUDT15
